Organism: Homo sapiens
Source: Harmonizome dataset GO Biological Process Annotations 2015
Set type: biological process

Genes (22):
- AICDA (activation induced cytidine deaminase)
- BATF (basic leucine zipper ATF-like transcription factor)
- CD40LG (CD40 ligand)
- ERCC1 (ERCC excision repair 1, endonuclease non-catalytic subunit)
- EXO1 (exonuclease 1)
- EXOSC3 (exosome component 3)
- EXOSC6 (exosome component 6)
- HSPD1 (heat shock protein family D (Hsp60) member 1)
- LIG4 (DNA ligase 4)
- MLH1 (mutL homolog 1)
- MSH2 (mutS homolog 2)
- MSH3 (mutS homolog 3)
- MSH6 (mutS homolog 6)
- NBN (nibrin)
- PMS2 (PMS1 homolog 2, mismatch repair system component)
- PRKDC (protein kinase, DNA-activated, catalytic subunit)
- RNF168 (ring finger protein 168)
- RNF8 (ring finger protein 8)
- SWAP70 (switching B cell complex subunit SWAP70)
- TCF3 (transcription factor 3)
- UNG (uracil DNA glycosylase)
- XRCC4 (X-ray repair cross complementing 4)

Set: somatic recombination of immunoglobulin gene segments
The process in which immunoglobulin genes are formed through recombination of the germline genetic elements, as known as immunoglobulin gene segments, within a single locus. (Gene Ontology, GO_0016447)
Link: http://amigo.geneontology.org/amigo/term/GO:0016447
